Disease: immunodeficiency 33
Species: Xenopus tropicalis
Database: Alliance of Genome Resources disease annotations
Description: A combined immunodeficiency characterized by early-onset severe infection and variable immunological abnormalities that has material basis in hemizygous mutation in the IKBKG gene on chromosome Xq28.
Identifier: DOID:0112003
Synonyms: AMCBX1; atypical mycobacterial infection, disseminated, X-linked 1; Atypical Mycobacterial Infection, Familial Disseminated, X-Linked 1; atypical mycobacteriosis, familial, X-linked 1; IMD33; IMMUNODEFICIENCY 33, MYCOBACTERIOSIS, X-LINKED
Parent terms: is a X-linked recessive disease; is a combined immunodeficiency; is a Nontuberculous Mycobacterium Infections
Evidence codes: IEA electronic annotation

Associated genes (1):
- ikbkg (inhibitor of nuclear factor kappa B kinase subunit gamma): implicated via orthology, IEA based on IKBKG (Hsa)
